guanosine tetraphosphate catabolic process
Drosophila melanogaster, Gene Ontology annotations

The chemical reactions and pathways resulting in the breakdown of guanine tetraphosphate (5'-ppGpp-3'), a derivative of guanine riboside with four phosphates.

Identifier: GO:0015971
Synonyms: guanosine tetraphosphate (5'-ppGpp-3') catabolic process; guanosine tetraphosphate (5'-ppGpp-3') catabolism; guanosine tetraphosphate breakdown; guanosine tetraphosphate catabolism; guanosine tetraphosphate degradation
Parent terms: is a purine ribonucleotide catabolic process; is a guanosine tetraphosphate metabolic process; is a purine ribonucleoside bisphosphate catabolic process
Aspect: biological process
Evidence codes: IDA direct assay

Genes annotated directly (1):
- Mesh1 (Metazoan SpoT homolog-1): involved in, IDA PMID:20818390
